Gene group: Long non-coding RNAs with FAM root symbol (FAM)
Species: Homo sapiens
Database: HGNC gene groups
Description: Homologous long non-coding RNA genes may be named together using the root symbol FAM# for 'family with sequence similarity'. Note that this root symbol is also used for protein coding families - this gene groups shows only the non-coding genes named with the FAM# root.
Identifier: HGNC group 1993
Parent terms: subgroup of Long non-coding RNAs

Members (101):
- FAM106A (family with sequence similarity 106 member A)
- FAM106B (family with sequence similarity 106 member B)
- FAM106C (family with sequence similarity 106 member C)
- FAM138A (family with sequence similarity 138 member A)
- FAM138B (family with sequence similarity 138 member B)
- FAM138C (family with sequence similarity 138 member C)
- FAM138D (family with sequence similarity 138 member D)
- FAM138E (family with sequence similarity 138 member E)
- FAM138F (family with sequence similarity 138 member F)
- FAM157A (family with sequence similarity 157 member A)
- FAM157B (family with sequence similarity 157 member B)
- FAM157C (family with sequence similarity 157 member C)
- FAM157D (family with sequence similarity 157 member D)
- FAM182A (family with sequence similarity 182 member A)
- FAM182B (family with sequence similarity 182 member B)
- FAM197Y2 (family with sequence similarity 197 Y-linked member 2)
- FAM197Y3 (family with sequence similarity 197 Y-linked member 3)
- FAM197Y4 (family with sequence similarity 197 Y-linked member 4)
- FAM197Y5 (family with sequence similarity 197 Y-linked member 5)
- FAM197Y6 (family with sequence similarity 197 Y-linked member 6)
- FAM197Y7 (family with sequence similarity 197 Y-linked member 7)
- FAM197Y8 (family with sequence similarity 197 Y-linked member 8)
- FAM197Y9 (family with sequence similarity 197 Y-linked member 9)
- FAM201A (family with sequence similarity 201 member A)
- FAM201B (family with sequence similarity 201 member B)
- FAM215A (family with sequence similarity 215 member A)
- FAM215B (family with sequence similarity 215 member B)
- FAM218A (family with sequence similarity 218 member A)
- FAM223A (family with sequence similarity 223 member A)
- FAM223B (family with sequence similarity 223 member B)
- FAM224A (family with sequence similarity 224 member A)
- FAM224B (family with sequence similarity 224 member B)
- FAM225A (family with sequence similarity 225 member A)
- FAM225B (family with sequence similarity 225 member B)
- FAM226A (family with sequence similarity 226 member A)
- FAM226B (family with sequence similarity 226 member B)
- FAM230A (family with sequence similarity 230 member A)
- FAM230B (family with sequence similarity 230 member B)
- FAM230C (family with sequence similarity 230 member C)
- FAM230D (family with sequence similarity 230 member D)
- FAM230E (family with sequence similarity 230 member E)
- FAM230F (family with sequence similarity 230 member F)
- FAM230G (family with sequence similarity 230 member G)
- FAM230H (family with sequence similarity 230 member H)
- FAM230I (family with sequence similarity 230 member I)
- FAM230J (family with sequence similarity 230 member J)
- FAM238A (family with sequence similarity 238 member A)
- FAM238B (family with sequence similarity 238 member B)
- FAM238C (family with sequence similarity 238 member C)
- FAM239C (family with sequence similarity 239 member C)
- FAM242A (family with sequence similarity 242 member A)
- FAM242B (family with sequence similarity 242 member B)
- FAM242C (family with sequence similarity 242 member C)
- FAM242D (family with sequence similarity 242 member D)
- FAM242E (family with sequence similarity 242 member E)
- FAM242F (family with sequence similarity 242 member F)
- FAM245A (family with sequence similarity 245 member A)
- FAM245B (family with sequence similarity 245 member B)
- FAM247A (family with sequence similarity 247 member A)
- FAM247B (family with sequence similarity 247 member B)
- FAM247C (family with sequence similarity 247 member C)
- FAM247D (family with sequence similarity 247 member D)
- FAM27B (family with sequence similarity 27 member B)
- FAM27C (family with sequence similarity 27 member C)
- FAM27D1 (family with sequence similarity 27 member D1)
- FAM27E2 (family with sequence similarity 27 member E2)
- FAM27E3 (family with sequence similarity 27 member E3)
- FAM27E4 (family with sequence similarity 27 member E4)
- FAM27E5 (family with sequence similarity E5)
- FAM30A (family with sequence similarity 30 member A)
- FAM30B (family with sequence similarity 30 member B)
- FAM30C (family with sequence similarity 30 member C)
- FAM41AY1 (family with sequence similarity 41 member A, Y-linked 1)
- FAM41AY2 (family with sequence similarity 41 member A, Y-linked 2)
- FAM41C (family with sequence similarity 41 member C)
- FAM66A (family with sequence similarity 66 member A)
- FAM66B (family with sequence similarity 66 member B)
- FAM66C (family with sequence similarity 66 member C)
- FAM66D (family with sequence similarity 66 member D)
- FAM66E (family with sequence similarity 66 member E)
- FAM74A1 (family with sequence similarity 74 member A1)
- FAM74A3 (family with sequence similarity 74 member A3)
- FAM74A4 (family with sequence similarity 74 member A4)
- FAM74A6 (family with sequence similarity 74 member A6)
- FAM74A7 (family with sequence similarity 74 member A7)
- FAM85A (family with sequence similarity 85 member A)
- FAM85B (family with sequence similarity 85 member B)
- FAM87A (family with sequence similarity 87 member A)
- FAM87B (family with sequence similarity 87 member B)
- FAM88B (family with sequence similarity 88 member B)
- FAM88C (family with sequence similarity 88 member C)
- FAM88D (family with sequence similarity 88 member D)
- FAM88E (family with sequence similarity 88 member E)
- FAM88F (family with sequence similarity 88 member F)
- FAM95A (family with sequence similarity 95 member A)
- FAM95B1 (family with sequence similarity 95 member B1)
- FAM95C (family with sequence similarity 95 member C)
- FAM99A (family with sequence similarity 99 member A)
- FAM99B (family with sequence similarity 99 member B)
- ZNF839P2 (zinc finger protein 839 pseudogene 2)
- ZNF839P3 (zinc finger protein 839 pseudogene 3)
